Relations of Homo sapiens TAFA3 in curated interaction databases, through Pathway Commons

TAFA3 interacts with AHCYL1 (IntAct/BioGRID) [PMID 28514442, 33961781]; AHCYL2 (IntAct/BioGRID) [PMID 28514442, 33961781]; ANKRD52 (IntAct/BioGRID) [PMID 28514442, 33961781]; BIRC2 (IntAct/BioGRID) [PMID 28514442, 33961781]; BIRC6 (BioGRID) [PMID 33961781]; CAMK1 (IntAct/BioGRID) [PMID 28514442, 33961781]; CBX5 (IntAct/BioGRID) [PMID 28514442]; CEP164 (IntAct/BioGRID) [PMID 28514442, 33961781]; CFTR (IntAct) [PMID 35156780]; COL6A2 (IntAct/BioGRID) [PMID 28514442, 33961781]; CRYZL1 (IntAct/BioGRID) [PMID 28514442, 33961781]; CSDE1 (IntAct/BioGRID) [PMID 28514442, 33961781]; CTU2 (IntAct/BioGRID) [PMID 28514442]; DHPS (IntAct/BioGRID) [PMID 28514442, 33961781]; DPP9 (IntAct/BioGRID) [PMID 28514442]; DPYSL2 (IntAct/BioGRID) [PMID 28514442, 33961781]; DPYSL5 (IntAct/BioGRID) [PMID 28514442, 33961781]; FAAP100 (IntAct/BioGRID) [PMID 28514442, 33961781]; FBLN1 (IntAct/BioGRID) [PMID 28514442, 33961781]; FBN2 (IntAct/BioGRID) [PMID 28514442, 33961781]; FLAD1 (IntAct/BioGRID) [PMID 28514442, 33961781]; FUOM (IntAct/BioGRID) [PMID 28514442, 33961781]; GATD1 (IntAct/BioGRID) [PMID 28514442, 33961781]; GGPS1 (IntAct/BioGRID) [PMID 28514442, 33961781]; GRN (IntAct/BioGRID) [PMID 28514442, 33961781].
TAFA3 interacts with HSD17B8 (IntAct/BioGRID) [PMID 28514442, 33961781]; IDE (IntAct/BioGRID) [PMID 28514442, 33961781]; INSR (IntAct/BioGRID) [PMID 28514442, 33961781]; ISCA1 (IntAct/BioGRID) [PMID 28514442]; JMJD4 (IntAct/BioGRID) [PMID 28514442, 33961781]; JPH1 (IntAct/BioGRID) [PMID 28514442, 33961781]; KDM1B (IntAct/BioGRID) [PMID 28514442, 33961781]; KIF1A (IntAct/BioGRID) [PMID 28514442, 33961781]; LDLR (IntAct/BioGRID) [PMID 28514442, 33961781]; LRP11 (IntAct/BioGRID) [PMID 28514442, 33961781]; LRP1B (IntAct/BioGRID) [PMID 28514442, 33961781]; LRP2 (IntAct/BioGRID) [PMID 28514442, 33961781]; MANBA (IntAct/BioGRID) [PMID 28514442, 33961781]; MAPK14 (IntAct/BioGRID) [PMID 28514442, 33961781]; MAPK9 (IntAct/BioGRID) [PMID 28514442, 33961781]; MCMBP (IntAct/BioGRID) [PMID 28514442, 33961781]; MICA (IntAct/BioGRID) [PMID 28514442]; MRC2 (IntAct/BioGRID) [PMID 28514442, 33961781]; NDUFS1 (IntAct/BioGRID) [PMID 28514442]; NHLRC2 (IntAct/BioGRID) [PMID 28514442, 33961781]; NUDCD1 (IntAct/BioGRID) [PMID 28514442, 33961781]; OTUD4 (BioGRID) [PMID 33961781]; PALS2 (IntAct/BioGRID) [PMID 28514442]; PASK (IntAct/BioGRID) [PMID 28514442, 33961781]; PBK (IntAct/BioGRID) [PMID 28514442, 33961781].
TAFA3 interacts with PPP1R10 (IntAct/BioGRID) [PMID 28514442, 33961781]; PPP1R13L (IntAct/BioGRID) [PMID 28514442, 33961781]; PPP2CA (IntAct/BioGRID) [PMID 28514442, 33961781]; PPP2R1B (IntAct/BioGRID) [PMID 28514442, 33961781]; PPP2R2A (IntAct/BioGRID) [PMID 28514442, 33961781]; PPP2R2D (IntAct/BioGRID) [PMID 28514442, 33961781]; PPP2R3B (IntAct/BioGRID) [PMID 28514442]; PPP3CC (IntAct/BioGRID) [PMID 28514442, 33961781]; PPP4R2 (IntAct/BioGRID) [PMID 28514442, 33961781]; PPP4R3A (IntAct/BioGRID) [PMID 28514442, 33961781]; PPP4R3B (IntAct/BioGRID) [PMID 28514442, 33961781]; PRMT6 (IntAct/BioGRID) [PMID 28514442]; PRMT7 (IntAct/BioGRID) [PMID 28514442, 33961781]; RIMOC1 (IntAct/BioGRID) [PMID 28514442, 33961781]; RIOK2 (IntAct/BioGRID) [PMID 28514442, 33961781]; SNX27 (IntAct/BioGRID) [PMID 28514442, 33961781]; SORL1 (IntAct/BioGRID) [PMID 28514442, 33961781]; TARBP1 (IntAct/BioGRID) [PMID 28514442, 33961781]; TCAF2 (IntAct/BioGRID) [PMID 28514442, 33961781]; TFCP2 (IntAct/BioGRID) [PMID 28514442, 33961781]; THNSL1 (IntAct/BioGRID) [PMID 28514442, 33961781]; TRAF2 (IntAct/BioGRID) [PMID 28514442, 33961781]; TRAPPC1 (IntAct/BioGRID) [PMID 28514442]; TRAPPC9 (IntAct/BioGRID) [PMID 28514442, 33961781]; UBP1 (IntAct/BioGRID) [PMID 28514442, 33961781].
TAFA3 interacts with VHL (IntAct/BioGRID) [PMID 28514442, 33961781]; ZC3HC1 (IntAct/BioGRID) [PMID 28514442, 33961781].